Gene set: LATERAL THALAMIC NUCLEI VOLUME
Species: Homo sapiens
Database: Enrichr library GWAS Catalog 2025
Set type: genes mapped to variants associated with a trait
Resource: https://www.ebi.ac.uk/gwas

Genes (9):
ADGRV1 DCDC1 EPHA3 ERC2 FAT3 GMNC NAV2 SEMA3F SLC39A8
